Gene set: B cell receptor signaling pathway (GO:0050853)
Species: Danio rerio
Database: FishEnrichr library GO Biological Process 2018
Set type: genes annotated to a Gene Ontology biological process

Genes (20):
- syk (spleen tyrosine kinase)
- ighv4-2 (immunoglobulin heavy variable 4-2)
- cd79a (CD79a molecule, immunoglobulin-associated alpha)
- lck (LCK proto-oncogene, Src family tyrosine kinase)
- ighv4-1 (immunoglobulin heavy variable 4-1)
- si:ch211-214p13
- ighd (immunoglobulin heavy constant delta)
- ighv4-7
- itk (IL2 inducible T cell kinase)
- tec (tec protein tyrosine kinase)
- prkcbb (protein kinase C, beta b)
- ighv6-2 (immunoglobulin heavy variable 6-2)
- ighv2-1 (immunoglobulin heavy variable 2-1)
- btk (Bruton tyrosine kinase)
- si:ch211-1a19
- si:ch211-180a12
- ighv4-5 (immunoglobulin heavy variable 4-5)
- cd79b (CD79b molecule, immunoglobulin-associated beta)
- ighz
- igic1s1 (immunoglobulin light iota constant 1, s1)
